Organism: Homo sapiens
Source: ChEA3 tissue library, retina
Content: genes co-expressed with the factor in samples of this tissue

Co-expressed genes (300):
DDX1 MYCN FSCN1P1 SMC6 GEN1 FAAHP1 DPRXP2 AC005741.2 PLPPR5 RAPGEF5 NBAS OR13A1 RP11-613M10.8 ZDHHC22 CR392000.1 C3orf80 ADH5P3 RP11-567G24.1 RP11-429P7.1 AC005229.5 DUSP2 MARK2P15 DHFRP2 HNRNPLP2 FMO10P
CBLIF RP11-365D9.1 MTND5P40 RP11-107P7.1 RP11-119H12.4 H1-6 ETV3L OLAH TEX15 RP11-746P2.3 ZNF727 CCDC88C TRIM51CP DOCK8-AS1 CDK8 RAD51AP2 PRAMEF9 CCDC141 RP1-62D2.4 FMO11P CCNL2P1 RP4-668E10.3 VRK1 RP11-293G6__B.8 ATP5PBP4
RP11-556G22.1 PPAT LHX3 PNPLA1 U91328.2 RP11-296O14.2 CTD-2108O9.4 NDUFAF4P4 ZNG1A CNN2P10 CAMKV FRG1KP PRAMEF26 RP11-261B23.1 CTD-2285G11.1 SSU72L6 ARHGAP9 PUS7 RAB39A NMD3P1 FAM163A FMO8P CTD-2007F2.1 RPSAP23 GS1-111G14.1
RP11-313C15.2 RPL7P39 LA16C-3G11.7 CTD-2266L18.1 RPL7L1P2 RP11-641C17.4 RP13-395E19.4 RP1-66H9.1 MROH9 RP11-746P2.6 KCNK5 PPP4R4 PTGFR ASCL5 KLRG2 BEND4 SLC39A10 GALNT14 SYK RP11-735A19.2 RP11-436M15.1 CYP27B1 RP11-423F24.3 DPP10 RP11-367O10.1
CTD-2270N23.1 GPRIN3 SLC44A1 RSL24D1P3 FAM163B AC243790.1 AC068135.1 RP11-32P22.1 AC090945.1 RP11-10A2.1 MCC RPL4P2 RP11-18B3.2 RP11-602M11.4 TRAF3 MTND1P36 MTCO3P15 HAUS1P3 RP11-310A13.2 RP4-735N21.1 ITPRIPL1 SHISAL2B VWC2L EIF1P1 UROC1
AC106901.1 MTCO1P15 MTATP6P15 RP11-351E7.2 RP11-449H3.2 RP13-395E19.2 ITGA2B GABRA5 RP11-262H14.5 TPMTP2 ARL2BPP4 H2BC27P ACTL8 ZDHHC23 PRDX3P4 RP11-819M15.1 RBBP4P1 RP11-261B23.2 CTB-56J15.1 ST8SIA1 RP13-225O21.5 FOXD4 TRIM60P17 CSNK2A3 NUDT19P5
RP11-445P19.2 NIT2 TCF24 RP11-393M18.5 AMN EDDM3CP HLX POLR3D KRT18P7 KNOP1P4 EFCAB10 RP11-390G14.1 SERPINA15P EGR4 XPO5 AC005178.1 AC092569.2 SELENOI VWCE MTHFD2P3 MTATP6P30 RIPPLY2 PALMD RPL30P7 SLC66A2P1
NIPA2P1 RP11-49G2.4 AC055733.1 SLC26A8 DOCK8 CHCHD4P5 H2BC26 RP11-588D3.1 AC004556.1 SETP10 RP1-99E18.2 LMO3 ABCF2P2 CNIH4 DDN DUX4L50 RP11-432M8.8 PSMG4 RIOX2 RP11-5A11.2 GEMIN5 DNAAF2 LRATD1 RP11-432I13.6 LYPD2
RP11-33E24.3 KCNF1 RAP1BP2 TRIM49D1 CTD-2651C21.3 RP11-844P9.4 RP11-810D13.1 C9orf43 CDKAL1 RP11-119H12.5 AC090625.1 RP11-641C17.3 INHBC GEMIN2 RP11-71H17.1 EIF2S3B AP000859.4 RP11-345I18.4 PPIHP1 TRIM49B CRISP2 MSH2 AC006499.4 RCC2P6 OSTCP8
OR7E116P PCDHA2 RP4-668E10.2 TIAM2 RP11-50D9.4 BRD7P4 TBX20 IRX1P1 RP11-430C7.2 AC079355.1 KARS1P2 RPL5P8 IL2 RP11-373A6.1 CCDC138 RP11-578F21.1 RP11-406H23.5 H2BC6 MTND2P26 CTD-2526L21.3 RP11-340I6.4 AL022397.1 GPR19 POTEF ROBO2P1
RP11-804H8.5 CTD-2560C21.1 FMN2 LDHAL6FP TRIM51G SNX18P7 RP11-173E2.1 RP11-165N19.2 ZRANB3 GPR151 AC055876.1 RP11-479I16.2 ZNF679 MCM10 RP11-708L7.9 H3C12 TRIM49 SUMO2P14 AURKAP1 AC007256.5 AL162151.3 ENPP7P4 PLEKHG7 RP11-39E3.5 FAM43B
NR5A1 HMGB1P46 CHGA PCDHA8 RP11-956A19.1 RP11-185O21.1 TTN CACNA1S MTX3 RP11-241F15.10 CALHM6 RP11-458I4.2 RPL29P24 SMCO3 LRCH1 RAF1P1 NUP133 RP11-641C17.1 POGLUT2P1 GSG1 PGAM1P10 KCNK12 HTR6 SH2D2A LZTS1

Transcription factor: LIN28B (lin-28 RNA binding posttranscriptional regulator B)
